ataxia-oculomotor apraxia 3
Mus musculus, Alliance of Genome Resources disease annotations

An autosomal recessive cerebellar ataxia that is characterized by poor coordination and balance (ataxia) that worsen over time and that has material basis in homozygous mutation in the PIK3R5 gene on chromosome 17p13.

Identifier: DOID:0060557
Synonyms: AOA3; ataxia with oculomotor apraxia type 3; PIK3R5-RELATED CONDITION
Parent terms: is a autosomal recessive cerebellar ataxia; is a apraxia; is a ataxia telangiectasia; is a Hereditary Eye Diseases
Evidence codes: IEA electronic annotation

Associated genes (1):
- Pik3r5 (phosphoinositide-3-kinase regulatory subunit 5): implicated via orthology, IEA based on PIK3R5 (Hsa)
